microRNA set: Oral Submucous Fibrosis
Species: Homo sapiens
Database: miEAA, HMDD precursor

microRNAs (2):
hsa-mir-21, hsa-mir-203a
